Set: PMC8722101-12958 2021 871 MOESM3 ESM.xlsx-up-SYMBOL
Species: Homo sapiens
Database: Enrichr library Rummagene signatures
Study: PMC8722101
Set type: gene sets mined from supplementary tables of open-access papers
Resource: https://rummagene.com/

Labelled up (153):
MAGI3, WDR91, DCBLD1, RBP7, SCGB2A1, CD200, JOSD1, APOM, SERHL, PPTC7, NPC1, CACFD1, EPOR, TAS2R19, UBE2H, CD101, RAET1L, AGTPBP1, SNX25, SLC26A8, ADAMTSL2, ZC3HAV1, RALBP1, FAM131A, HTATIP2,
VSIG2, SLC43A2, ABCA1, PTGER1, PIK3CB, NGEF, TAS2R45, GSTZ1, HSBP1L1, MYLIP, ARSA, HPS6, DEFB1, ABHD15, ZNF722, CEP44, TRPC5, RASEF, ALK, ABITRAM, RFLNB, SCGB2A2, ABHD12B, TAS2R20, RAET1E,
GABARAPL1, MICA, TAS2R36, FOXD4L1, DTX4, ATP6V0E1, ACSS2, TCAP, ZNF679, ODAM, LCK, FOXD4L3, MIGA2, SFT2D2, RAET1G, SYN3, RASGEF1B, STXBP1, NECTIN4, GABARAPL3, CCDC152, SYNE3, TGM4, TRMT10C, SMYD2,
QRICH2, ZNF880, BMP8B, TAS2R46, NYAP1, WDR82, CYREN, FOXD4, S1PR4, LYST, PDLIM5, PINK1, HORMAD1, DND1, HSD17B2, ZP1, UPK1B, MOCOS, TAS2R31, SERHL2, LTB4R, AP5B1, HEXA, SH3GLB2, OR1Q1,
PDCD1, AZGP1, LTBP2, PROZ, MICB, IMPG2, CNKSR3, GZMK, IRF6, AMH, MPZL3, RASGRP4, TST, ATOH8, TAS2R30, IL10RB, FOXD4L4, LRTM3, SGSM1, CDHR1, MPST, TMPRSS13, TAS2R33, ATP2B1, ARAP2,
FOXD4L5, GABRR2, ZNF486, ZNF735, PNPLA8, HSD17B3, SIDT2, ADAMTS5, SLC60A1, DNAH5, DLX3, SPTLC3, PRSS16, TAS2R43, ZNF506, BMP8A, OR1J2, ANKRD53, RNF19B, HYAL3, FOXD4L6, CHMP4C, OR1J4, ANKRD40CL, TAS2R50,
TAOK1, MMP23B, ADAMTS17
